Organism: Rattus norvegicus
Source: Rat Genome Database disease ontology annotations
Evidence codes: ISO sequence orthology

Genes annotated directly (3):
- Nfe2l2 (NFE2 like bZIP transcription factor 2): ISO from CTD PMID:30096613
- Mt1a (metallothionein 1a): ISO from CTD PMID:30096613
- Mt2 (metallothionein 2): ISO from CTD PMID:30096613

Disease: Cardiac Output, Low
A state of subnormal or depressed cardiac output at rest or during stress. It is a characteristic of CARDIOVASCULAR DISEASES, including congenital, valvular, rheumatic, hypertensive, coronary, and cardiomyopathic. The serious form of low cardiac output is characterized by marked reduction in STROKE VOLUME, and systemic vasoconstriction resulting in cold, pale, and sometimes cyanotic extremities.
Identifier: DOID:9004634
Synonyms: Low Cardiac Output Syndrome
Parent terms: is a heart disease; is a Signs and Symptoms
